3-sulfino-L-alanine: proton, glutamate antiporter activity
Canis lupus familiaris, Gene Ontology annotations

Enables the transfer of a solute or solutes from one side of a membrane to the other according to the reaction: 3-sulfino-L-alanine (cysteinesulfinate) (out) + H+(in) + L-glutamate(in) = 3-sulfino-L-alanine(in) + H+(out) + L-glutamate(out).

Identifier: GO:0000514
Parent terms: is a sulfur amino acid transmembrane transporter activity; is a dicarboxylic acid transmembrane transporter activity; is a proton transmembrane transporter activity; is a neutral L-amino acid transmembrane transporter activity; is a modified amino acid transmembrane transporter activity; is a amino acid:monoatomic cation antiporter activity
Aspect: molecular function
Evidence codes: IEA electronic annotation

Genes annotated directly (1):
- SLC25A12 (solute carrier family 25 member 12): enables, IEA
